Gene set: mmu-miR-3112-5p
Species: Mus musculus
Database: Enrichr library miRTarBase 2017
Set type: experimentally supported targets of a microRNA
Resource: http://mirtarbase.mbc.nctu.edu.tw/

Genes (9):
Arvcf, Morf4l1, Dele1, Olr1, ZNF3, Pkib, Ccr2, Pabpc5, Prok2
